Structure: M.vrpaapa
Species: Caenorhabditis elegans
Database: WormBase anatomy annotations
Identifier: WBbt:0008532
Parent terms: is a post-embryonic cell
Child terms with annotated genes: M.vrpaapa nucleus (1)

Genes expressed here (1):
- lin-12 (lin-12/Notch intracellular domain): WBPaper00044842

Further genes annotated to more specific terms (1):
- sem-2 (Transcription factor sem-2)
